# NatB complex

Organism: Homo sapiens
Source: Gene Ontology annotations
Aspect: cellular component
Evidence codes: IBA biological aspect of ancestor; IPI physical interaction

A conserved complex that catalyzes the transfer of an acetyl group to the N-terminal residue of a protein acceptor molecule that has a Met-Glu, Met-Asp, Met-Asn, or Met-Met N-terminus. In Saccharomyces the complex includes Nat3p and Mdm20p.

Genes annotated directly (2):
- NAA25 (N-alpha-acetyltransferase 25, NatB auxiliary subunit): part of, IPI PMID:18570629; IBA
- NAA20 (N-alpha-acetyltransferase 20, NatB catalytic subunit): part of, IPI PMID:18570629; IBA

Identifier: GO:0031416
Synonyms: N-terminal acetyltransferase B complex
Parent terms: is a N-terminal protein acetyltransferase complex
